Organism: Drosophila melanogaster
Source: FlyEnrichr library GO Molecular Function 2018
Set type: genes annotated to a Gene Ontology molecular function

Genes (15):
- ATP7 (ATP7)
- Ccs (Copper chaperone for superoxide dismutase)
- CG11590 (uncharacterized protein)
- CG14757 (uncharacterized protein)
- CG17996 (uncharacterized protein)
- CG42496 (uncharacterized protein)
- CG5235 (uncharacterized protein)
- Cox11 (Cytochrome c oxidase copper chaperone COX11)
- Loxl1 (Lysyl oxidase-like 1)
- MtnB (Metallothionein B)
- olf413 (olf413)
- Sod1 (Superoxide dismutase 1)
- Sod3 (Superoxide dismutase 3)
- Sodq (Sodesque)
- Tbh (Tyramine beta hydroxylase)

Set: copper ion binding (GO:0005507)
